# Alpha-2-macroglobulin

Organism: Homo sapiens
Source: Enrichr library InterPro Domains 2019
Set type: genes whose proteins contain a domain or belong to a family
Resource: https://www.ebi.ac.uk/interpro/

Genes (13):
- CPAMD8 (C3 and PZP like alpha-2-macroglobulin domain containing 8)
- C4B_2 (complement component 4B (Chido/Rodgers blood group), copy 2)
- C4A (complement C4A (Chido/Rodgers blood group))
- C3 (complement C3)
- C4B (complement C4B (Chido/Rodgers blood group))
- A2ML1 (alpha-2-macroglobulin like 1)
- OVOS1P (ovostatin 1, pseudogene)
- A2M (alpha-2-macroglobulin)
- CD109 (CD109 molecule)
- PZP (PZP alpha-2-macroglobulin like)
- OVOS2P (ovostatin 2, pseudogene)
- C5 (complement C5)
- C3P1 (complement 3 precursor pseudogene)
